Organism: Drosophila melanogaster
Source: FlyEnrichr library GO Biological Process GeneRIF Predicted zscore
Set type: genes predicted for the term from their co-expression with genes already linked to it

Genes (35):
aop, Dcr-1, disp, enok, fs(1)h, H, Ino80, Kdm2, kto, kug, kuz, Lam, mask, mld, N, Nup153, PDZ-GEF, Polr2A, Psi, psq, pzg, rod, Rok, sd, shn,
Sos, Spc105R, sqd, Src42A, Taf4, tara, tefu, Tollo, Vang, Wnt5

Gene list: larval fat body development (GO:0007504)
